Organism: Homo sapiens
Source: SynGO expert annotations, shown on human orthologs

Genes annotated directly (6):
- ATG7 (autophagy related 7): (Intact tissue, Genetic transformation, Voltammetry assay) PMID 22542182
- NSF (N-ethylmaleimide sensitive factor, vesicle fusing ATPase): (Intact tissue, Genetic transformation, Western blot, Biochemical fractionation) PMID 9728921
- STXBP5 (syntaxin binding protein 5): (Cultured neurons, RNAi / shRNA, Wide-field fluorescence, Whole-cell patch clamp) PMID 27807164
- SYN1 (synapsin I): (Intact tissue, Genetic transformation, Field recordings) PMID 7902212
- SYN2 (synapsin II): (Intact tissue, Genetic transformation, Field recordings) PMID 7777057
- SYN3 (synapsin III): (Cultured neurons, Genetic transformation, Whole-cell patch clamp) PMID 12040043

Further genes annotated to more specific terms (216):
SNCA, DNM1L, SYT7, SLC17A6, EHD1, ERC1, CAPN2, RPH3A, KCNH1, C9orf72, P2RY2, LPAR1, EFR3A, CLTC, AP1G1, AP1S2, SNX9, ATP6V1F, P2RX1, UNC13A, CLCN3, HTR1B, CTNNB1, RAB5A, CSPG5,
PACSIN1, VTI1A, EPN1, RIMS2, HTR1D, AP3B2, TPRG1L, PRKAR1B, SNAP25, PRRT2, MYLK, RIMS1, BLTP1, CTBP2, PARK7, RAB3A, ATP6V0A4, DOCK1, P2RY4, VAMP4, ABI1, CLTB, ATP6V1B1, OSBPL2, CAMK2A,
VPS35, RAB35, BTBD8, SCAMP5, P2RY1, ARF6, ATP6V1G2, PCLO, SLC17A7, DIAPH1, PPP3R1, TMEM163, STXBP1, AP2A2, SNAP29, NPY1R, SCRN1, CPLX2, CACNA1E, AP2A1, UNC13B, PPP3CC, SLC18A2, TBC1D24, BRSK1,
SCRIB, ERC2, DNM2, NAPA, VPS29, STX3, AP3D1, HSPA8, CXADR, ATP6V1G1, SYT11, SNAPIN, CADPS2, WNT7A, SNCB, SLC32A1, AP2M1, ATP6V1C1, P2RX2, NAPB, DNM3, PLS3, RAB27B, BIN1, CPLX3,
LRRK2, GAPDH, ATP8A1, SLC18A3, VAMP2, NCS1, PICALM, DNAJC6, DNM1, PPFIA3, KCNC3, AP2S1, RAC1, PRKN, ATP6V1D, CANX, SYP, RAB11A, AMPH, SLC2A4, PSEN1, UNC13C, SYNGR3, FBXO45, SLC10A4,
SV2B, SYT9, CADPS, ATP6V1A, SV2A, ACTG1, STX1B, MCTP2, RIMBP2, FCHO2, OPHN1, PIK3C3, ATP6V0A1, DOC2B, CASK, ATP6AP2, DGKQ, CTBP1, SYNJ1, BLOC1S1, PPFIA2, STX7, CDK5R1, GIT2, AP2B1,
SYNJ2, CASP3, STON2, STX1A, SEPTIN5, SNAP91, CPLX1, RAB3B, CTSD, ARPC3, SV2C, ACTB, STXBP5L, DMXL2, DTNBP1, EPS15L1, PRKCA, DVL1, FBXL20, SGIP1, STX12, CACNA1B, VAMP1, GPR151, RAPGEF4,
BCL2L1, ATP6V0D1, ATP6V0E2, ITSN1, STX6, BSN, PRKCG, SLC17A8, SLC17A5, AP3M2, ARHGDIA, BLOC1S6, EPS15, NPY, SLC30A3, PLD1, ABI2, SYT2, VAMP7, PPP3CB, MCTP1, DNAJC5, DOC2A, SLC4A8, ATP6V1E1,
VPS18, SYT1, CACNB4, NRXN1, ATP6V1H, SH3GL2, ATP6V1B2, GIT1, CLTA, PIP5K1C, ATP6V0C, ATP6AP1, PRKCB, OTOF, RELN, SLC9A6

Synaptic term: synaptic vesicle cycle
Identifier: GO:0099504
Parent terms: under process in the presynapse
Child terms with annotated genes: regulation of synaptic vesicle cycle (21); synaptic vesicle clustering (9); synaptic vesicle endosomal processing (13); synaptic vesicle exocytosis (83); synaptic vesicle neurotransmitter loading (9); zinc ion import into synaptic vesicle (2); synaptic vesicle proton loading (20); synaptic vesicle endocytosis (71)
